positive regulation of secretion by cell
Rattus norvegicus, Gene Ontology annotations

Any process that activates or increases the frequency, rate or extent of secretion by cell.

Identifier: GO:1903532
Synonyms: positive regulation of cellular secretion; up regulation of cellular secretion; up regulation of secretion by cell; up-regulation of cellular secretion; up-regulation of secretion by cell; upregulation of cellular secretion
Parent terms: is a positive regulation of cellular process; is a positive regulation of secretion; is a regulation of secretion by cell
Regulates: positively regulates secretion by cell
Child terms with annotated genes: positive regulation of neurotransmitter secretion (27); positive regulation of extracellular matrix constituent secretion (5); positive regulation of glutamate secretion (19); positive regulation of serotonin secretion (3); positive regulation of prostaglandin secretion (16); positive regulation of catecholamine secretion (20); positive regulation of exocytosis (108); positive regulation of hormone secretion (202); positive regulation of protein secretion (186); positive regulation of aspartate secretion (2)
Aspect: biological process
Further genes annotated only to more specific terms: 393
Evidence codes: IEA electronic annotation

Genes annotated directly: involved in, IEA (4):
- Crhr1 (corticotropin releasing hormone receptor 1)
- Cacna1d (calcium voltage-gated channel subunit alpha1 D)
- Dnm1l (dynamin 1-like)
- Crhr2 (corticotropin releasing hormone receptor 2)
